microRNA set: Igsf9
Species: Mus musculus
Database: miEAA, miRTarBase mature

microRNAs (12):
mmu-miR-3058-3p, mmu-miR-6948-5p, mmu-miR-337-3p, mmu-miR-743b-5p, mmu-miR-7681-5p, mmu-miR-669c-3p, mmu-miR-467f, mmu-miR-466f-3p, mmu-miR-6999-3p, mmu-miR-466i-3p, mmu-miR-466q, mmu-miR-7053-3p
